Organism: Canis lupus familiaris
Source: Gene Ontology annotations
Aspect: molecular function
Evidence codes: IEA electronic annotation

Genes annotated directly (1):
- PDZD8 (PDZ domain containing 8): enables, IEA

Further genes annotated to more specific terms (4):
RETREG3, BNIP3, SELENON, RETREG2

GO term: endoplasmic reticulum-organelle membrane tether activity
The binding activity of a molecule that brings together two membranes, either via membrane lipid binding or by interacting with a membrane protein, to establish or maintain membrane contact sites and mediate organelle exchange and communication.
Identifier: GO:0170009
Parent terms: is a membrane-membrane adaptor activity
Child terms with annotated genes: mitochondrion-endoplasmic reticulum membrane tether activity (2); endoplasmic reticulum-autophagosome adaptor activity (3); endoplasmic reticulum-endosome tether activity (1)
